# developmental and epileptic encephalopathy 68

Organism: Danio rerio
Source: Alliance of Genome Resources disease annotations
Evidence codes: IEA electronic annotation

A developmental and epileptic encephalopathy characterized by progressive development of seizures starting in infancy, developmental delay, axial hypotonia, spasticity of the limbs, clonus, and cortical atrophy that has material basis in homozygous or compound heterozygous mutation in the TRAK1 gene on chromosome 3p22.1.

Associated genes (3):
- trak1b (trafficking protein, kinesin binding 1b): implicated via orthology, IEA based on TRAK1 (Hsa), trak-1 (Cel)
- trak1a (trafficking protein, kinesin binding 1a): implicated via orthology, IEA based on TRAK1 (Hsa), trak-1 (Cel)
- hap1 (huntingtin associated protein 1): implicated via orthology, IEA based on trak-1 (Cel)

Identifier: DOID:0112204
Synonyms: DEE68; early infantile epileptic encephalopathy 68; EIEE68; TRAK1-RELATED CONDITION
Parent terms: is a early infantile epileptic encephalopathy; is a autosomal recessive disease; is a developmental and epileptic encephalopathy
